SRR (Homo sapiens): relations recorded in curated interaction databases

SRR interacts with AKT1 (IntAct/BioGRID) [PMID 25640309]; APP (BioGRID) [PMID 21832049]; CLEC16A (BioGRID) [PMID 36538041]; DISC1 (BioGRID) [PMID 22801410]; FBXO22 (BioGRID) [PMID 25336657]; FCHO1 (IntAct/BioGRID) [PMID 28514442]; FNDC8 (BioGRID) [PMID 33961781]; GOLGA3 (BioGRID) [PMID 16714286]; MYC (BIND) [PMID 12808131]; OXNAD1 (IntAct/BioGRID) [PMID 26186194, 28514442]; PHB1 (BioGRID) [PMID 27025967]; PLEKHA4 (BioGRID) [PMID 31091453]; PRKAR1A (BioGRID) [PMID 35831314]; RNF41 (IntAct/BioGRID) [PMID 32296183, 33961781]; SLC22A4 (BioGRID) [PMID 33961781]; SPACA1 (IntAct/BioGRID) [PMID 28514442]; TAF1 (BIND) [PMID 12808131]; TNFSF8 (BioGRID) [PMID 33961781]; TRIM67 (BioGRID) [PMID 36215168].